Relations of Homo sapiens ZSCAN23 in curated interaction databases, through Pathway Commons

ZSCAN23 interacts with BICD2 (IntAct/BioGRID) [PMID 32296183]; CDR2L (IntAct/BioGRID) [PMID 32296183]; CEP70 (IntAct/BioGRID) [PMID 32296183]; DDIT4L (IntAct/BioGRID) [PMID 32296183]; DDX3Y (BioGRID) [PMID 33961781]; DISC1 (BioGRID) [PMID 33961781]; GOLGA6L9 (IntAct/BioGRID) [PMID 32296183]; IPO8 (BioGRID) [PMID 33961781]; LHPP (IntAct/BioGRID) [PMID 32296183]; PCDHB12 (IntAct/BioGRID) [PMID 32296183]; PICK1 (IntAct/BioGRID) [PMID 32296183]; PPARA (BioGRID) [PMID 32296183]; PRKAA2 (IntAct/BioGRID) [PMID 32296183]; SCAND1 (IntAct/BioGRID) [PMID 32296183, 33961781]; SCAND3 (BioGRID) [PMID 33961781]; SDCBP (IntAct/BioGRID) [PMID 32296183]; TRAF2 (IntAct/BioGRID) [PMID 32296183]; TULP3 (IntAct/BioGRID) [PMID 23414517, 33187986]; YJU2B (IntAct/BioGRID) [PMID 32296183]; ZKSCAN1 (BioGRID) [PMID 33961781]; ZKSCAN3 (BioGRID) [PMID 33961781]; ZKSCAN4 (BioGRID) [PMID 33961781]; ZKSCAN7 (IntAct/BioGRID) [PMID 32296183]; ZKSCAN8 (BioGRID) [PMID 33961781]; ZNF174 (BioGRID) [PMID 33961781].
ZSCAN23 interacts with ZNF232 (BioGRID) [PMID 33961781]; ZNF24 (IntAct/BioGRID) [PMID 32296183, 33961781]; ZNF263 (BioGRID) [PMID 33961781]; ZNF426 (IntAct/BioGRID) [PMID 32296183]; ZNF445 (BioGRID) [PMID 33961781]; ZNF446 (IntAct/BioGRID) [PMID 32296183, 33961781]; ZSCAN20 (IntAct/BioGRID) [PMID 26186194, 28514442, 33961781]; ZSCAN21 (IntAct/BioGRID) [PMID 32296183, 33961781]; ZSCAN22 (IntAct/BioGRID) [PMID 32296183]; ZSCAN29 (BioGRID) [PMID 33961781]; ZSCAN30 (BioGRID) [PMID 33961781]; ZSCAN32 (IntAct/BioGRID) [PMID 26186194, 28514442, 33961781]; ZSCAN9 (IntAct/BioGRID) [PMID 32296183].